cardiac myofibril assembly
Homo sapiens, Harmonizome dataset GO Biological Process Annotations

The process whose specific outcome is the progression of the cardiac myofibril over time, from its formation to the mature structure. A cardiac myofibril is a myofibril specific to cardiac muscle cells. (Gene Ontology, GO_0055003)

Link: http://amigo.geneontology.org/amigo/term/GO:0055003
Set type: biological process
Association: gene-biological process associations from curated gene annotations
Measurement: association by literature curation

Genes (15):
FHOD3, TTN, CSRP3, SRF, MYH10, MEF2A, OBSL1, MYLK3, PDGFRA, PROX1, TCAP, NKX2-5, PDGFRB, ACTC1, MYL2
